internal protein amino acid acetylation
Homo sapiens, Harmonizome dataset GO Biological Process Annotations 2015

The addition of an acetyl group to a non-terminal amino acid in a protein. (Gene Ontology, GO_0006475)

Link: http://amigo.geneontology.org/amigo/term/GO:0006475
Set type: biological process

Genes (107):
- SUPT7L (SPT7 like, STAGA complex subunit gamma)
- CDYL (chromodomain Y like)
- ACTL6A (actin like 6A)
- PCK1 (phosphoenolpyruvate carboxykinase 1)
- CHD5 (chromodomain helicase DNA binding protein 5)
- MSL3 (MSL complex subunit 3)
- TRIM16 (tripartite motif containing 16)
- MSL2 (MSL complex subunit 2)
- BRPF3 (bromodomain and PHD finger containing 3)
- PER1 (period circadian regulator 1)
- KAT7 (lysine acetyltransferase 7)
- MED24 (mediator complex subunit 24)
- SPI1 (Spi-1 proto-oncogene)
- JADE2 (jade family PHD finger 2)
- TCF3 (transcription factor 3)
- ING5 (inhibitor of growth family member 5)
- TAF6L (TATA-box binding protein associated factor 6 like)
- EP300 (EP300 lysine acetyltransferase)
- NAA50 (N-alpha-acetyltransferase 50, NatE catalytic subunit)
- KAT8 (lysine acetyltransferase 8)
- MYOD1 (myogenic differentiation 1)
- KMT2A (lysine methyltransferase 2A)
- ATAT1 (alpha tubulin acetyltransferase 1)
- SRCAP (Snf2 related CREBBP activator protein)
- BRD8 (bromodomain containing 8)
- KAT6B (lysine acetyltransferase 6B)
- SAP130 (Sin3A associated protein 130)
- ASL (argininosuccinate lyase)
- ING3 (inhibitor of growth family member 3)
- BRPF1 (bromodomain and PHD finger containing 1)
- KAT6A (lysine acetyltransferase 6A)
- ING4 (inhibitor of growth family member 4)
- TAF1L (TATA-box binding protein associated factor 1 like)
- MDH2 (malate dehydrogenase 2)
- BRD4 (bromodomain containing 4)
- PHF20 (PHD finger protein 20)
- POLE3 (DNA polymerase epsilon 3, accessory subunit)
- TAF5L (TATA-box binding protein associated factor 5 like)
- ELP3 (elongator acetyltransferase complex subunit 3)
- LDB1 (LIM domain binding 1)
- CLOCK (clock circadian regulator)
- MBIP (MAP3K12 binding inhibitory protein 1)
- TAF10 (TATA-box binding protein associated factor 10)
- NCOA3 (nuclear receptor coactivator 3)
- MECP2 (methyl-CpG binding protein 2)
- JADE3 (jade family PHD finger 3)
- CREBBP (CREB binding lysine acetyltransferase)
- WDR5 (WD repeat domain 5)
- TADA1 (transcriptional adaptor 1)
- BRCA2 (BRCA2 DNA repair associated)
- CPA4 (carboxypeptidase A4)
- NAT8 (N-acetyltransferase 8 (putative))
- DR1 (down-regulator of transcription 1)
- NCOA2 (nuclear receptor coactivator 2)
- TAF1 (TATA-box binding protein associated factor 1)
- MSL1 (MSL complex subunit 1)
- EPC1 (enhancer of polycomb 1)
- KAT2B (lysine acetyltransferase 2B)
- TAF9 (TATA-box binding protein associated factor 9)
- MORF4L1 (mortality factor 4 like 1)
- NAA60 (N-alpha-acetyltransferase 60, NatF catalytic subunit)
- EP400 (E1A binding protein p400)
- GTF3C4 (general transcription factor IIIC subunit 4)
- TRRAP (transformation/transcription domain associated protein)
- DMAP1 (DNA methyltransferase 1 associated protein 1)
- OGT (O-linked N-acetylglucosamine (GlcNAc) transferase)
- POR (cytochrome p450 oxidoreductase)
- KAT5 (lysine acetyltransferase 5)
- MEAF6 (MYST/Esa1 associated factor 6)
- KAT14 (lysine acetyltransferase 14)
- NAT8B (N-acetyltransferase 8B (putative, gene/pseudogene))
- BAG6 (BAG cochaperone 6)
- MAP3K7 (mitogen-activated protein kinase kinase kinase 7)
- PCGF2 (polycomb group ring finger 2)
- POLE4 (DNA polymerase epsilon 4, accessory subunit)
- LEF1 (lymphoid enhancer binding factor 1)
- ELP4 (elongator acetyltransferase complex subunit 4)
- KANSL2 (KAT8 regulatory NSL complex subunit 2)
- TADA2A (transcriptional adaptor 2A)
- RUVBL2 (RuvB like AAA ATPase 2)
- RUVBL1 (RuvB like AAA ATPase 1)
- TADA3 (transcriptional adaptor 3)
- YEATS4 (YEATS domain containing 4)
- BRD1 (bromodomain containing 1)
- SMARCA4 (SWI/SNF related BAF chromatin remodeling complex subunit ATPase 4)
- HAT1 (histone acetyltransferase 1)
- MBD3 (methyl-CpG binding domain protein 3)
- ATF2 (activating transcription factor 2)
- KANSL3 (KAT8 regulatory NSL complex subunit 3)
- YEATS2 (YEATS domain containing 2)
- EHHADH (enoyl-CoA hydratase and 3-hydroxyacyl CoA dehydrogenase)
- USP22 (ubiquitin specific peptidase 22)
- TAF5 (TATA-box binding protein associated factor 5)
- HCFC1 (host cell factor C1)
- KAT2A (lysine acetyltransferase 2A)
- JADE1 (jade family PHD finger 1)
- SGF29 (SAGA complex associated factor 29)
- CRTC2 (CREB regulated transcription coactivator 2)
- MCRS1 (microspherule protein 1)
- NAA11 (N-alpha-acetyltransferase 11, NatA catalytic subunit)
- KANSL1 (KAT8 regulatory NSL complex subunit 1)
- OGA (O-GlcNAcase)
- NAA10 (N-alpha-acetyltransferase 10, NatA catalytic subunit)
- APBB1 (amyloid beta precursor protein binding family B member 1)
- SUPT3H (SPT3 homolog, SAGA and STAGA complex component)
- IRF4 (interferon regulatory factor 4)
- NCOA1 (nuclear receptor coactivator 1)
